Phenotype: musculoskeletal movement
Species: Danio rerio
Database: ZFIN single-gene phenotypes, by affected structure or process
Description: The movement of an organism or part of an organism using mechanoreceptors, the nervous system, striated muscle and/or the skeletal system.
Identifier: GO:0050881
Parent terms: is a multicellular organismal movement; is a neuromuscular process
Child terms with annotated genes: skeletal muscle contraction (31); voluntary musculoskeletal movement (2); musculoskeletal movement, spinal reflex action (10)
Aspect: biological process

Genes whose perturbation gives this phenotype (207):
- ache: (disrupted) ache<sb55/sb55> ZDB-PUB-060503-2; (disrupted) ache<tf222a/tf222a> ZDB-PUB-060503-2; (disrupted) ache<tm205/tm205> ZDB-PUB-060503-2; 1 more
- akap12b: (decreased occurrence) AB/TU + MO1-akap12b ZDB-PUB-141224-13; (decreased occurrence) AB/TU + MO5-akap12b ZDB-PUB-141224-13
- anh: (quality) anh<m403> (AB) ZDB-PUB-060503-2; (quality) anh<m767> (AB) ZDB-PUB-060503-2; (quality) anh<m149> (AB) ZDB-PUB-060503-2
- ap1b1 (adaptor related protein complex 1 subunit beta 1): (quality) ap1b1<tm246a> ZDB-PUB-060503-2
- arnt2: (disrupted) arnt2<hi2639cTg> ZDB-PUB-060503-2; (disrupted) arnt2<hi1715Tg> ZDB-PUB-060503-2
- atp2a1: (disrupted) atp2a1<tm286/tm286> ZDB-PUB-060503-2; (disrupted) atp2a1<ti284a/ti284a> ZDB-PUB-060503-2; (disrupted) atp2a1<tc249a/tc249a> ZDB-PUB-060503-2; 4 more
- atp6v1e1b (ATPase H+ transporting V1 subunit E1b): (quality) atp6v1e1b<hi577aTg> ZDB-PUB-060503-2
- bch: (quality) bch<ti282b/ti282b> ZDB-PUB-060503-2
- beat: (disrupted) beat<s348> ZDB-PUB-060503-2
- blt: (discontinuous) blt<cm7> ZDB-PUB-040706-5; (quality) blt<cm7> ZDB-PUB-060503-2
- brk: (quality) brk<m452> (AB) ZDB-PUB-060503-2
- bru: (quality) bru<m148> (AB) ZDB-PUB-060503-2; (disrupted) bru<tw212d/tw212d> ZDB-PUB-060503-2
- bub: (quality) bub<m450> (AB) ZDB-PUB-060503-2
- buf: (disrupted) buf<th234/th234> ZDB-PUB-060503-2; (disrupted) buf<ts215/ts215> ZDB-PUB-060503-2; (disrupted) buf<ti209/ti209> ZDB-PUB-060503-2; 2 more
- bum: (disrupted) bum<tg413/tg413> ZDB-PUB-970210-16; (quality) bum<tg413> ZDB-PUB-060503-2; (quality) bum<tm127d> ZDB-PUB-060503-2; 2 more
- cacna1ab: (quality) cacna1ab<tm154> ZDB-PUB-060503-2; (quality) cacna1ab<tb204a> ZDB-PUB-060503-2
- cacna1da: (quality) cacna1da<tc323d/tc323d> ZDB-PUB-060503-2
- cacnb1: (quality) cacnb1<ts25/ts25> ZDB-PUB-060503-2
- cct5: (quality) cct5<tf212b> ZDB-PUB-060503-2
- cdh23: (quality) cdh23<tz300/tz300> ZDB-PUB-060503-2; (quality) cdh23<tc317e/tc317e> ZDB-PUB-060503-2; (quality) cdh23<tj264/tj264> ZDB-PUB-060503-2; 2 more
- cdx4: (disrupted) cdx4<tl240a/tl240a> ZDB-PUB-060503-2
- chata: (decreased occurrence) chata<tf247/+>; chata<tk64/+> (AB) ZDB-PUB-181127-23; (decreased occurrence) chata<tk64/tk64> (AB) ZDB-PUB-181127-23; (disrupted) chata<tk64> ZDB-PUB-060503-2; 1 more
- chrna1: (quality) chrna1<b107/b107> (AB) ZDB-PUB-060503-2; (quality) chrna1<tk48d/tk48d> ZDB-PUB-060503-2; (quality) chrna1<b817> (AB) ZDB-PUB-060503-2; 1 more
- chrnd: (quality) chrnd<sb13/sb13> ZDB-PUB-060503-2; (quality) chrnd<ts29/ts29> ZDB-PUB-060503-2; (quality) chrnd<tf207c/tf207c> ZDB-PUB-060503-2; 1 more
- clx: (disrupted) clx<tj244/tj244> ZDB-PUB-060503-2
- col15a1a: (arrested) WT + MO1-col15a1a ZDB-PUB-080306-3
- col6a1: (disrupted) AB + MO1-col6a1 + MO4-tp53 ZDB-PUB-100330-28; (disrupted) AB + MO1-col6a1 ZDB-PUB-100330-28
- csm: (quality) csm<tr279> ZDB-PUB-060503-2
- cyfip2: (disrupted) cyfip2<tr230b/tr230b> ZDB-PUB-060503-2; (disrupted) cyfip2<ta229f/ta229f> ZDB-PUB-060503-2
- dag1: (disrupted) WT + MO1-dag1 ZDB-PUB-020708-4
- dbt: (disrupted) dbt<ti274/ti274> ZDB-PUB-060503-2
- dcc (DCC netrin 1 receptor): (quality) dcc<tm272b> ZDB-PUB-060503-2; (quality) dcc<ts239> ZDB-PUB-060503-2
- depdc5: (decreased occurrence) depdc5<udm102/udm102> (TL) ZDB-PUB-180605-2
- dgn: (quality) dgn<m372> (AB) ZDB-PUB-060503-2; (quality) dgn<m94> (AB) ZDB-PUB-060503-2
- dhv: (disrupted) dhv<mi144> ZDB-PUB-060503-2
- dlat: (quality) dlat<a13/a13> (AB) ZDB-PUB-060503-2
- dmd: (quality) dmd<tm90c/tm90c> ZDB-PUB-060503-2; (quality) dmd<tj7> ZDB-PUB-060503-2; (quality) dmd<ta222a/ta222a> ZDB-PUB-060503-2
- dus: (disrupted) dus<tq250/tq250> ZDB-PUB-060503-2
- edar: (quality) edar<te370f> ZDB-PUB-060503-2
- edw: (quality) edw<jt10> ZDB-PUB-060503-2
- eps: (quality) eps<tt286c> ZDB-PUB-060503-2
- exp: (quality) exp<tu12/tu12> ZDB-PUB-060503-2
- extl3: (disrupted) extl3<tm70g/tm70g> ZDB-PUB-060503-2; (disrupted) extl3<tw24/tw24> ZDB-PUB-060503-2; (disrupted) extl3<tp67z/tp67z> ZDB-PUB-060503-2; 5 more
- f11r.1: (quality) jam<tr254a/tr254a> ZDB-PUB-060503-2
- fapz: (disrupted) fapz<ta218/ta218> ZDB-PUB-060503-2; (disrupted) fapz<tc222/tc222> ZDB-PUB-060503-2
- fbxo7: (decreased rate) WT + MO2-fbxo7 ZDB-PUB-121121-37; (decreased rate) WT + MO1-fbxo7 ZDB-PUB-121121-37
- flan: (disrupted) flan<s513> ZDB-PUB-060503-2
- foxj1a: (disrupted) TU + MO3-foxj1a ZDB-PUB-090319-5
- frst: (quality) frst<m718> (AB) ZDB-PUB-060503-2
- fub: (quality) fub<ta51b/ta51b> ZDB-PUB-060503-2; (quality) fub<b126/b126> (AB) ZDB-PUB-060503-2; (quality) fub<b153> (AB) ZDB-PUB-060503-2; 2 more
- ful: (quality) ful<m157/m157> (AB) ZDB-PUB-060503-2; (quality) ful<m133/m133> (AB) ZDB-PUB-060503-2
- glc: (quality) glc<m309> (AB) ZDB-PUB-060503-2
- gldc: (decreased occurrence) gldc<udm301/udm301> ZDB-PUB-181103-2
- gli2a (GLI family zinc finger 2a): (quality) gli2a<ty119/ty119> ZDB-PUB-060503-2
- glrbb: (quality) glrbb<ta86d/ta86d> ZDB-PUB-060503-2; (quality) glrbb<tu230/tu230> ZDB-PUB-060503-2; (quality) glrbb<tm115/tm115> ZDB-PUB-060503-2; 4 more
- gon: (quality) gon<m407> (AB) ZDB-PUB-060503-2
- ham: (disrupted) ham<to16/to16> ZDB-PUB-060503-2
- hat: (quality) hat<te313/te313> ZDB-PUB-060503-2
- hel: (quality) hel<tg287/tg287> ZDB-PUB-060503-2
- hem: (quality) hem<tt227b> ZDB-PUB-060503-2; (disrupted) hem<tt286b> ZDB-PUB-060503-2
- her: (quality) her<ts299c/ts299c> ZDB-PUB-060503-2
- hhip: (disrupted) hhip<tc256d/tc256d> ZDB-PUB-060503-2; (disrupted) hhip<tc256d/tc256d> ZDB-PUB-970210-16
- hsd: (quality) hsd<ta229a> ZDB-PUB-060503-2; (disrupted) hsd<ta51d/ta51d> ZDB-PUB-970210-20; (disrupted) hsd<ta229a/ta229a> ZDB-PUB-970210-20; 1 more
- hsp90aa1.1: (quality) hsp90aa1.1<tu44c/tu44c> ZDB-PUB-060503-2; (quality) hsp90aa1.1<tm201/tm201> ZDB-PUB-060503-2
- hup: (quality) hup<m420> (AB) ZDB-PUB-060503-2; (quality) hup<m568> (AB) ZDB-PUB-060503-2; (quality) hup<m438> (AB) ZDB-PUB-060503-2
- hyb: (quality) hyb<m385> (AB) ZDB-PUB-060503-2
- kei: (quality) kei<tb213b/tb213b> ZDB-PUB-060503-2
- kon: (disrupted) kon<tc230/tc230> ZDB-PUB-060503-2
- lama2 (laminin subunit alpha 2): (decreased magnitude) lama2<cl501/cl501> ZDB-PUB-170228-1; (decreased magnitude) lama2<teg15a/teg15a> ZDB-PUB-170228-1; (disrupted) lama2<tk209> ZDB-PUB-060503-2
- lamb2: (disrupted) lamb2<te234/te234> ZDB-PUB-060503-2; (disrupted) lamb2<tz212/tz212> ZDB-PUB-060503-2; (disrupted) lamb2<tm272a/tm272a> ZDB-PUB-060503-2
- lhfpl5a: (quality) lhfpl5a<tm290d> ZDB-PUB-060503-2
- mah: (disrupted) mah<tm127b> ZDB-PUB-060503-2
- mib1: (quality) mib1<m178/m178> (AB) ZDB-PUB-060503-2; (quality) mib1<m132/m132> (AB) ZDB-PUB-060503-2
- mlk: (disrupted) mlk<tg2/tg2> ZDB-PUB-970210-32
- musk: (quality) musk<te314b/te314b> ZDB-PUB-060503-2
- myo18b: (decreased process quality) myo18b<to27c/to27c> (AB) ZDB-PUB-161124-8; (quality) myo18b<to27c/to27c> ZDB-PUB-060503-2
- myo7aa: (quality) myo7aa<ty220/ty220> ZDB-PUB-060503-2; (quality) myo7aa<tr202/tr202> ZDB-PUB-060503-2; (quality) myo7aa<tc320b/tc320b> ZDB-PUB-060503-2
- neurog1: (quality) neurog1<hi1059Tg> ZDB-PUB-060503-2
- nhm: (quality) nhm<m588> (AB) ZDB-PUB-060503-2
- nsfa: (quality) nsfa<st25/st25> ZDB-PUB-060503-2; (quality) nsfa<st53/st53> ZDB-PUB-060503-2
- otop1: (disrupted) otop1<tm317d/tm317d> ZDB-PUB-060503-2
- pah: (disrupted) pah<s374> ZDB-PUB-060503-2; (disrupted) pah<s179> ZDB-PUB-060503-2
- pcdh15a: (quality) pcdh15a<tc256e/tc256e> ZDB-PUB-060503-2; (quality) pcdh15a<th263b/th263b> ZDB-PUB-060503-2
- pgm5: (decreased process quality) WT + MO1-pgm5 ZDB-PUB-140626-2
- pitpnc1a: (increased occurrence) pitpnc1a<u506/u506> (AB/TL) ZDB-PUB-180809-7
- plod3: (quality) plod3<ts286/ts286> ZDB-PUB-060503-2; (quality) plod3<tz290/tz290> ZDB-PUB-060503-2; (quality) plod3<tv205a/tv205a> ZDB-PUB-060503-2
- pol: (disrupted) pol<ti224/ti224> ZDB-PUB-060503-2
- pop: (quality) pop<p37cpej/p37cpej> (AB/TU) ZDB-PUB-060503-2
- pup: (disrupted) pup<tv215/tv215> ZDB-PUB-970210-32; (disrupted) pup<tv215/tv215> ZDB-PUB-060503-2
- rapsn: (disrupted) rapsn<th26/th26> ZDB-PUB-060503-2; (disrupted) rapsn<tq265/tq265> ZDB-PUB-060503-2; (disrupted) rapsn<tm335/tm335> ZDB-PUB-060503-2
- rb1: (quality) rb1<ty85d/ty85d> ZDB-PUB-060503-2; (quality) rb1<te226a/te226a> ZDB-PUB-060503-2
- reep1: (decreased process quality) WT + MO1-reep1 ZDB-PUB-230226-61
- rnf121: (quality) rnf121<tm342/tm342> ZDB-PUB-060503-2
- robo3: (quality) robo3<tw204/tw204> ZDB-PUB-060503-2; (quality) robo3<tx209/tx209> ZDB-PUB-060503-2; (quality) robo3<tg224a/tg224a> ZDB-PUB-060503-2
- roc: (quality) roc<tc239d/tc239d> ZDB-PUB-060503-2
- sah: (disrupted) sah<tq251e/tq251e> ZDB-PUB-060503-2
- sch: (disrupted) sch<tr284/tr284> ZDB-PUB-060503-2
- sfpq (splicing factor proline/glutamine-rich): (quality) sfpq<m427/m427> (AB) ZDB-PUB-060503-2; (quality) sfpq<tr241/tr241> ZDB-PUB-060503-2
- shha: (disrupted) shha<tq252/tq252> ZDB-PUB-060503-2
- sky: (disrupted) sky<ts254/ts254> ZDB-PUB-060503-2
- sla: (disrupted) sla<ty112/ty112> ZDB-PUB-060503-2; (disrupted) sla<tg230/tg230> ZDB-PUB-060503-2; (disrupted) sla<th239/th239> ZDB-PUB-060503-2
- slc12a2: (quality) slc12a2<to27d/to27d> ZDB-PUB-060503-2
- slc1a2b: (process quality) slc1a2b<tk57/tk57> ZDB-PUB-111122-26; (process quality) WT + MO1-slc1a2b ZDB-PUB-111122-26; (quality) slc1a2b<tk57/tk57> ZDB-PUB-060503-2
- slc6a9: (disrupted) slc6a9<ta51e/ta51e> ZDB-PUB-060503-2; (disrupted) slc6a9<ta229g/ta229g> ZDB-PUB-060503-2; (quality) slc6a9<te301/te301> ZDB-PUB-060503-2
- slm: (disrupted) slm<tm221/tm221> ZDB-PUB-060503-2; (disrupted) slm<tm132c/tm132c> ZDB-PUB-060503-2; (disrupted) slm<tt208/tt208> ZDB-PUB-060503-2
- slp: (quality) slp<tq235c/tq235c> ZDB-PUB-060503-2
- slw: (disrupted) slw<tl225b/tl225b> ZDB-PUB-060503-2
- smyd1b: (disrupted) smyd1b<to241a/to241a> ZDB-PUB-060503-2; (quality) smyd1b<b212/b212> (AB) ZDB-PUB-060503-2; (disrupted) smyd1b<tm123a/tm123a> ZDB-PUB-060503-2; 1 more
- sne: (disrupted) sne<tt253/tt253> ZDB-PUB-060503-2
- sox32: (quality) sox32<ta56/ta56> ZDB-PUB-060503-2
- ssw: (quality) ssw<m762> (AB) ZDB-PUB-060503-2
- ste: (quality) ste<tf220/tf220> ZDB-PUB-060503-2
- stx1b: (irregular rhythm) AB + MO1-stx1b + MO2-stx1b ZDB-PUB-141105-10; (decreased coordination) AB + MO1-stx1b + MO2-stx1b ZDB-PUB-141105-10; (episodic) AB + MO1-stx1b + MO2-stx1b ZDB-PUB-141105-10
- styxl2: (decreased magnitude) TL + MO1-dusp27 ZDB-PUB-131204-8; (decreased magnitude) styxl2<y241Et/y241Et> (TL) ZDB-PUB-131204-8
- synj1: (disrupted) synj1<s564> ZDB-PUB-060503-2
- tdo: (quality) tdo<tt245> ZDB-PUB-060503-2; (quality) tdo<tm267e> ZDB-PUB-060503-2; (quality) tdo<th208> ZDB-PUB-060503-2; 7 more
- trim33: (disrupted) trim33<tc239b/tc239b> ZDB-PUB-060503-2; (disrupted) trim33<tu244b/tu244b> ZDB-PUB-970210-21; (disrupted) trim33<tz276/tz276> ZDB-PUB-970210-21; 11 more
- trpm7: (quality) trpm7<tz310c> ZDB-PUB-060503-2
- tur: (quality) tur<tm314/tm314> ZDB-PUB-060503-2; (quality) tur<te305/te305> ZDB-PUB-060503-2; (disrupted) tur<ti262b/ti262b> ZDB-PUB-060503-2; 19 more
- twn: (quality) twn<m359> (AB) ZDB-PUB-060503-2
- unm_dtda5: (quality) unm_dtda5<dtda5> (TU) ZDB-PUB-060503-2
- unm_m127: (quality) unm_m127<m127> (AB) ZDB-PUB-060503-2
- unm_m143: (disrupted) unm_m143<m143> (AB) ZDB-PUB-060503-2
- unm_m154: (disrupted) unm_m154<m154> (AB) ZDB-PUB-060503-2
- unm_m167: (quality) unm_m167<m167> (AB) ZDB-PUB-060503-2
- unm_m195: (quality) unm_m195<m195> (AB) ZDB-PUB-060503-2
- unm_m237: (quality) unm_m237<m237> (AB) ZDB-PUB-060503-2
- unm_m246: (quality) unm_m246<m246> (AB) ZDB-PUB-060503-2
- unm_m251: (quality) unm_m251<m251> (AB) ZDB-PUB-060503-2
- unm_m260: (quality) unm_m260<m260> (AB) ZDB-PUB-060503-2
- unm_m261: (quality) unm_m261<m261> (AB) ZDB-PUB-060503-2
- unm_m272: (quality) unm_m272<m272> (AB) ZDB-PUB-060503-2
- unm_m334: (quality) unm_m334<m334> (AB) ZDB-PUB-060503-2
- unm_m355: (quality) unm_m355<m355> (AB) ZDB-PUB-060503-2
- unm_m368: (quality) unm_m368<m368> (AB) ZDB-PUB-060503-2
- unm_m386: (disrupted) unm_m386<m386> (AB) ZDB-PUB-060503-2
- unm_m418: (disrupted) unm_m418<m418> (AB) ZDB-PUB-060503-2
- unm_m434: (disrupted) unm_m434<m434> (AB) ZDB-PUB-060503-2
- unm_m441: (disrupted) unm_m441<m441> (AB) ZDB-PUB-060503-2
- unm_m446: (quality) unm_m446<m446> (AB) ZDB-PUB-060503-2
- unm_m493: (quality) unm_m493<m493> (AB) ZDB-PUB-060503-2
- unm_m519: (quality) unm_m519<m519> (AB) ZDB-PUB-060503-2
- unm_m522: (quality) unm_m522<m522> (AB) ZDB-PUB-060503-2
- unm_m558: (quality) unm_m558<m558> (AB) ZDB-PUB-060503-2
- unm_m562: (quality) unm_m562<m562> (AB) ZDB-PUB-060503-2
- unm_m564: (quality) unm_m564<m564> (AB) ZDB-PUB-060503-2
- unm_m572: (quality) unm_m572<m572> (AB) ZDB-PUB-060503-2
- unm_m596: (quality) unm_m596<m596> (AB) ZDB-PUB-060503-2
- unm_m624: (quality) unm_m624<m624> (AB) ZDB-PUB-060503-2
- unm_m665: (quality) unm_m665<m665> (AB) ZDB-PUB-060503-2
- unm_m723: (disrupted) unm_m723<m723> (AB) ZDB-PUB-060503-2; (process quality) unm_m723<m723> (AB) ZDB-PUB-970210-3
- unm_m749: (quality) unm_m749<m749> ZDB-PUB-060503-2; (process quality) unm_m749<m749> ZDB-PUB-970210-3
- unm_m92: (quality) unm_m92<m92> (AB) ZDB-PUB-060503-2
- unm_p17cfem: (quality) unm_p17cfem<p17cfem> ZDB-PUB-060503-2
- unm_p32cree: (quality) unm_p32cree<p32cree> ZDB-PUB-060503-2
- unm_p37caed: (quality) unm_p37caed<p37caed> ZDB-PUB-060503-2
- unm_ta222b: (quality) unm_ta222b<ta222b> ZDB-PUB-060503-2
- unm_tb222c: (quality) unm_tb222c<tb222c> ZDB-PUB-060503-2
- unm_tc226c: (disrupted) unm_tc226c<tc226c> ZDB-PUB-060503-2
- unm_tc244d: (disrupted) unm_tc244d<tc244d> ZDB-PUB-060503-2
- unm_tc246c: (disrupted) unm_tc246c<tc246c> ZDB-PUB-060503-2
- unm_tc319: (disrupted) unm_tc319<tc319> ZDB-PUB-060503-2
- unm_tc326c: (disrupted) unm_tc326c<tc326c> ZDB-PUB-060503-2
- unm_te252: (disrupted) unm_te252<te252> ZDB-PUB-060503-2
- unm_te262e: (quality) unm_te262e<te262e> ZDB-PUB-060503-2
- unm_tf228: (disrupted) unm_tf228<tf228> ZDB-PUB-060503-2
- unm_tf41b: (quality) unm_tf41b<tf41b> ZDB-PUB-060503-2
- unm_tf47: (disrupted) unm_tf47<tf47> ZDB-PUB-060503-2
- unm_tg248c: (disrupted) unm_tg248c<tg248c> ZDB-PUB-060503-2
- unm_tg280d: (disrupted) unm_tg280d<tg280d> ZDB-PUB-060503-2
- unm_tg415: (disrupted) unm_tg415<tg415> ZDB-PUB-060503-2
- unm_th242f: (disrupted) unm_th242f<th242f> ZDB-PUB-060503-2
- unm_ti230x: (disrupted) unm_ti230x<ti230x> (TU) ZDB-PUB-060503-2
- unm_tj254: (disrupted) unm_tj254<tj254> ZDB-PUB-060503-2
- unm_tk219c: (quality) unm_tk219c<tk219c> ZDB-PUB-060503-2
- unm_tk259: (disrupted) unm_tk259<tk259> ZDB-PUB-060503-2
- unm_tk34b: (quality) unm_tk34b<tk34b> ZDB-PUB-060503-2
- unm_tl226b: (disrupted) unm_tl226b<tl226b> ZDB-PUB-060503-2
- unm_tm110a: (quality) unm_tm110a<tm110a> ZDB-PUB-060503-2
- unm_tm136: (quality) unm_tm136<tm136> ZDB-PUB-060503-2
- unm_tm271b: (quality) unm_tm271b<tm271b> ZDB-PUB-060503-2
- unm_tm276d: (quality) unm_tm276d<tm276d> ZDB-PUB-060503-2
- unm_tp94g: (quality) unm_tp94g<tp94g> ZDB-PUB-060503-2
- unm_tq221b: (disrupted) unm_tq221b<tq221b> ZDB-PUB-060503-2
- unm_ts299a: (quality) unm_ts299a<ts299a> ZDB-PUB-060503-2
- unm_tt215: (disrupted) unm_tt215<tt215> ZDB-PUB-060503-2
- unm_tt254b: (disrupted) unm_tt254b<tt254b> ZDB-PUB-060503-2
- unm_tu205: (quality) unm_tu205<tu205> ZDB-PUB-060503-2
- unm_tu227: (disrupted) unm_tu227<tu227> ZDB-PUB-060503-2
- unm_tu238: (disrupted) unm_tu238<tu238> ZDB-PUB-060503-2
- unm_tu254: (disrupted) unm_tu254<tu254> ZDB-PUB-060503-2
- unm_tw222: (disrupted) unm_tw222<tw222> ZDB-PUB-060503-2
- unm_tx239: (disrupted) unm_tx239<tx239> ZDB-PUB-060503-2; (disrupted) unm_tx239<tx239/tx239> ZDB-PUB-970210-30
- unm_ty204: (disrupted) unm_ty204<ty204> ZDB-PUB-060503-2
- unm_ty54x: (disrupted) unm_ty54x<ty54x> (TU) ZDB-PUB-060503-2
- unm_ty5x: (quality) unm_ty5x<ty5x> (TU) ZDB-PUB-060503-2
- unm_ty85x: (quality) unm_ty85x<ty85x> (TU) ZDB-PUB-060503-2
- unm_tz272: (disrupted) unm_tz272<tz272> ZDB-PUB-060503-2
- unm_tz309: (disrupted) unm_tz309<tz309> ZDB-PUB-060503-2
- vedm: (quality) vedm<cm26> ZDB-PUB-060503-2
- vib: (quality) vib<jt12> ZDB-PUB-060503-2
- way: (quality) way<ta51x/ta51x> ZDB-PUB-060503-2; (quality) way<ta85c/ta85c> ZDB-PUB-060503-2
- whr: (quality) whr<cm27> ZDB-PUB-060503-2
- wir: (quality) wir<tm15d/tm15d> ZDB-PUB-060503-2; (quality) wir<ty44a/ty44a> ZDB-PUB-060503-2
- wsh: (disrupted) wsh<tm132e/tm132e> ZDB-PUB-970210-32; (disrupted) wsh<tm132e/tm132e> ZDB-PUB-060503-2
- zgc:100846: (decreased frequency) TU + MO4-zgc:100846 ZDB-PUB-180310-13; (decreased magnitude) TU + MO4-zgc:100846 ZDB-PUB-180310-13
- zwa: (disrupted) zwa<tp93> ZDB-PUB-060503-2

Further genes annotated to more specific terms (26):
mybpc1 washc4 cnnm2b vcp cnnm2a socs4 niv mylpfa ddx27 gja2 met flii gabra1 fkrp tsc2 glra1 mtm1 col22a1 ryr1b neb fbxl22 rbfox2 ddc mtmr14 tcap
rbfox1l
